Compound: WAY-341402
Species: Homo sapiens
Database: Probes & Drugs

Targets (5):
- NPSR1 (neuropeptide S receptor 1): biochemical pActivity 4.6
- L3MBTL1 (L3MBTL histone methyl-lysine binding protein 1): biochemical pActivity 4.45
- RORC (RAR related orphan receptor C): biochemical pActivity 5.85
- IMPA1 (inositol monophosphatase 1): biochemical pActivity 4.5
- GAA (alpha glucosidase): biochemical pActivity 4.95
